# PMC7940623-41467 2021 21725 MOESM11 ESM.xlsx-Extended Data Table 9 regulons-SCRT1 SCRT1

Organism: Homo sapiens
Source: Enrichr library Rummagene transcription factors
Set type: gene sets mined from supplementary tables of open-access papers
Resource: https://rummagene.com/

Genes (19):
- SYT2 (synaptotagmin 2)
- STX1B (syntaxin 1B)
- MYH10 (myosin heavy chain 10)
- HOXB8 (homeobox B8)
- SLC9A8 (solute carrier family 9 member A8)
- CDK6 (cyclin dependent kinase 6)
- DLG2 (discs large MAGUK scaffold protein 2)
- ADGRB2 (adhesion G protein-coupled receptor B2)
- KCNQ4 (potassium voltage-gated channel subfamily Q member 4)
- WFS1 (wolframin ER transmembrane glycoprotein)
- PACSIN3 (protein kinase C and casein kinase substrate in neurons 3)
- THY1 (Thy-1 cell surface antigen)
- EPB41 (erythrocyte membrane protein band 4.1)
- RIMS4 (regulating synaptic membrane exocytosis 4)
- CORO6 (coronin 6)
- SLC16A6 (solute carrier family 16 member 6)
- FHOD3 (formin homology 2 domain containing 3)
- GPRIN1 (G protein regulated inducer of neurite outgrowth 1)
- KCNA1 (potassium voltage-gated channel subfamily A member 1)

Study: PMC7940623
